Organism: Canis lupus familiaris
Source: Gene Ontology annotations
Aspect: biological process
Evidence codes: IEA electronic annotation

Genes annotated directly (1):
- NFIB (nuclear factor I B): involved in, IEA

GO term: principal sensory nucleus of trigeminal nerve development
The process whose specific outcome is the progression of the pontine nucleus over time, from its formation to the mature structure.
Identifier: GO:0021740
Parent terms: is a trigeminal sensory nucleus development
